# defect

Organism: Homo sapiens
Source: Harmonizome dataset GeneRIF Biological Term Annotations
Set type: biological term
Association: gene-biological term associations from literature-supported statements describing functions of genes
Measurement: association by literature curation

Genes (564):
ABCA1, ABCB4, ABCC4, ABCD1, ABCG2, ABCG5, ABCG8, ACE, ACTC1, ACVR1, ADAMTS13, ADIPOQ, AGFG1, AGPS, AIRE, AKT2, AKT3, ALDH3A2, ALG3, AMELX, ANKRD1, ANO10, ANTXR1, AP1S2, APOA1,
APP, AQP2, AQP7, AR, ASPM, ATM, ATP1A3, ATP6V0A2, ATP7A, ATP7B, ATPAF2, ATXN3, AVP, BCL2, BCS1L, BDNF, BIRC5, BLM, BLMH, BMP5, BMP7, BMPR1A, BMPR2, BRAF, BRCA2,
BRIP1, BTG3, BTK, BUB3, C6, C7, CAMK2G, CASP8, CBX3, CCDC39, CCDC40, CCNA2, CCR7, CD151, CD19, CD22, CD247, CD274, CD28, CD320, CD3D, CD40, CD55, CD59, CD70,
CD81, CD86, CDK2, CDKN1A, CDKN1B, CDKN2A, CDSN, CFH, CFI, CFTR, CHEK1, CHEK2, CHRM3, CHST14, CHUK, CIITA, CISD2, CISH, CLCA1, CLCA4, CLN3, CNBP, CNOT8, COL10A1, COL11A1,
COL1A1, COL4A5, COL5A1, COL5A2, COL6A1, COL8A2, CORO1A, COX10, COX15, CPSF4, CREBBP, CRELD1, CSF2RA, CTNS, CTSH, CYP17A1, CYP27A1, CYP2J2, DAG1, DAPK2, DCC, DCX, DDX11, DEFB103B, DHCR7,
DKC1, DLG1, DLL1, DLX3, DMD, DNM1L, DNMT3B, DOLK, DPCD, DPY19L2, DPYSL2, DSG1, DST, DTNBP1, DUOX2, DYNLT2, EDA, EDN1, EFNA2, EGF, EGFR, EGR1, ELAC2, ELN, ELP1,
EN2, ENPP1, ERBB2, ERCC1, ERCC2, ERCC3, ERCC4, ERCC6, EXT2, F10, F11, F2, F3, F5, F7, F8, F9, FANCA, FANCD2, FBN1, FBXO6, FEM1A, FERMT3, FGF23, FGF7,
FGFR2, FGG, FH, FIG4, FKBP1B, FKRP, FLG, FLT1, FLVCR1, FMR1, FNBP1L, FOLH1, FOLR1, FOXC2, FSHMD1A, FTO, FXN, G6PC3, G6PD, GAA, GAB1, GABRB3, GABRE, GABRG2, GARS1,
GATA4, GATA5, GATA6, GBA1, GCG, GCLM, GCM2, GFER, GFPT1, GH1, GHR, GJA1, GJA8, GJB2, GLUL, GNAQ, GNAS, GNB3, GP1BA, GP6, GPI, GRHPR, GRIA2, GRM1, GRM3,
GSTP1, HAVCR2, HBA2, HCK, HDAC7, HEMK2, HEXA, HFE, HIF1A, HMBS, HMGA1, HMGB1, HMOX1, HNF1B, HNRNPDL, HORMAD1, HPRT1, HPX, HRNR, HSD3B7, HSP90AA1, HSPA4L, HTT, ICAM1, ICOSLG,
IDE, IFNB1, IFNG, IGF1, IGF1R, IGF2, IGF2R, IGFBP3, IL10, IL10RA, IL11, IL17A, IL18, IL18RAP, IL1A, IL1R2, IL22, IL7R, INPP5B, INS, IRAK4, IRF3, IRX4, ITGA2B, ITGAV,
ITGB3, IYD, JAK1, JAK2, JAK3, KCNA5, KCNH2, KCNQ2, KDR, KIF21A, KLF1, KLK4, KLRK1, KMT2A, KRT1, LAMA5, LAMB1, LAMC1, LAMP1, LAMP3, LARGE1, LDLR, LEP, LEPR, LIF,
LIG4, LIPH, LMBRD1, LMNA, LMO2, LRAT, LRP1, LRP2, MAD2L1, MAGEA11, MAP2K1, MAP2K2, MAP3K3, MAPK1, MAPT, MCFD2, MEFV, MGMT, MIR155, MIR34B, MIR34C, MKI67, MLPH, MMADHC, MMP2,
MMP20, MMP9, MOSPD3, MRE11, MS4A1, MSH2, MSH6, MT-ND5, MT-TL1, MTHFD1, MTHFR, MTOR, MTRR, MUC5AC, MUC5B, MUTYH, MYB, MYC, MYCN, MYD88, MYH6, MYH7, MYH9, MYO5A, MYOC,
MYOCD, NADK2, NAPSA, NBN, NCR1, NCR3, NDUFAF5, NDUFS4, NDUFS7, NEU1, NF2, NFATC1, NFKB1, NFKB2, NHEJ1, NKX2-5, NLGN4X, NLRP12, NOD2, NODAL, NOTCH1, NPC1, NPHS2, NPPA, NPPB,
NPY, NR0B1, NR5A1, NTF4, NTRK3, OCRL, OPA1, OPA3, OPHN1, OPN1LW, OPN1SW, P2RY12, PAFAH1B1, PALB2, PASK, PAX3, PAX4, PCBD1, PCDH1, PDCD1, PDIA3, PDP1, PEA15, PEX11B, PEX5,
PHKG2, PHLPP1, PINK1, PITX2, PKD1, PKD2, PLAUR, PLSCR1, PMEL, POC1B, POLR2A, POMT1, POR, POSTN, POU1F1, PPARGC1A, PPT1, PRDM1, PRKACG, PRKAG2, PRKAR1A, PRKN, PRNP, PROC, PROP1,
PROS1, PRPF31, PSEN1, PSMB8, PTEN, PTGS2, PTH1R, PTK2, PTPN1, PTPN11, PYGM, RAB27A, RAC1, RAD50, RAD51, RAP1A, RASGRF1, RB1, RBP3, RELN, RFXANK, RGS2, ROCK1, ROS1, RPA1,
RPA2, RPGR, RPS14, RPS19, RPS6KB1, RTN4, RUNX1T1, RYR1, RYR2, SALL4, SBDS, SCN1A, SCN3A, SCN4A, SCN5A, SDHA, SECISBP2, SERPINC1, SETX, SH3BP2, SH3TC2, SHOX, SIRT1, SLC11A2, SLC19A1,
SLC1A5, SLC2A4, SLC2A9, SLC34A3, SLC35A1, SLC35C1, SLC4A1, SLC4A4, SLC5A5, SLC6A8, SMARCB1, SMN1, SMN2, SNCA, SNORD115-1, SNRNP200, SOCS2, SOCS3, SOD1, SORT1, SOX9, SPATA16, SRD5A2, STAT1, STAT2,
STAT3, STAT5A, STK11, STX11, STX16, STX1A, STXBP2, SYT13, TACO1, TBX1, TBX2, TBX20, TBX21, TBX5, TCF7L2, TERF1, TGFBI, TIMP1, TINAG, TIRAP, TK1, TLL1, TLR2, TLR4, TLR9,
TMEM70, TNF, TNFSF11, TP53, TP63, TPH2, TPM2, TPM3, TPO, TRPM6, TSC2, TSHR, TTC8, TWNK, TYMS, TYR, TYROBP, UBB, UMOD, UMPS, UNC119, UNC13D, USF2, USP26, VAC14,
VDR, VEGFA, VHL, VKORC1, VSX1, VTN, VWF, WAS, WIPF1, XPA, XRCC4, YARS1, ZAP70, ZIC3
